GALANTAMINE
Homo sapiens, Probes & Drugs

Targets (6):
- ACHE (acetylcholinesterase (Yt blood group)): inhibitor; biochemical pActivity 6.3; cellular pActivity 5.94; drug target
- CHRNA7 (cholinergic receptor nicotinic alpha 7 subunit): allosteric modulator
- ALDH1A1 (aldehyde dehydrogenase 1 family member A1): biochemical pActivity 4.8
- BCHE (butyrylcholinesterase): biochemical pActivity 4.9
- OPRM1 (opioid receptor mu 1): biochemical pActivity 5.1
- LMNA (lamin A/C): biochemical pActivity 4.45
